Hepatic siderosis
Homo sapiens, DisGeNET, all sources

UMLS: C0948120
Class: Disease or Syndrome

Score below 0.1, mostly text-mined (8):
UROD, HAMP, DMRT1, HFE, SLC11A2, SERPINA1, CHMP2B, SLC40A1
